Relations of Homo sapiens YY1 in curated interaction databases, through Pathway Commons

YY1 interacts with AAMDC (BioGRID) [PMID 24981860]; ACTB (IntAct) [PMID 18026119]; ACTL6A (IntAct/BioGRID) [PMID 17721549, 18026119, 27705803, 35140242, 35271311, 35831314]; ACTR5 (IntAct/BioGRID) [PMID 17721549, 18026119, 26496610, 27705803, 35140242, 35271311 and 1 more]; ACTR6 (IntAct/BioGRID) [PMID 35140242]; ACTR8 (IntAct/BioGRID) [PMID 17721549, 18026119, 22210892, 24981860, 27705803, 35140242 and 1 more]; ADNP (IntAct/BioGRID) [PMID 35140242]; ADSS1 (BioGRID) [PMID 33961781]; AGO2 (BioGRID) [PMID 29120412, 31957155]; ALOXE3 (IntAct/BioGRID) [PMID 32296183]; APEX1 (BioGRID) [PMID 34079125]; APP (BioGRID) [PMID 21832049]; ARHGAP26 (IntAct/BioGRID) [PMID 32203420]; ARHGEF15 (BioGRID) [PMID 32203420]; ARID2 (IntAct/BioGRID) [PMID 35140242]; ARID4B (IntAct/BioGRID) [PMID 35140242]; ARRB1 (IntAct/BioGRID) [PMID 19879840]; ASH2L (IntAct/BioGRID) [PMID 35140242]; ASXL1 (IntAct/BioGRID) [PMID 35140242]; ASXL2 (IntAct/BioGRID) [PMID 35140242]; ATF2 (BIND/BioGRID) [PMID 7769693, 20211142]; ATF6 (BioGRID/HPRD) [PMID 10866666, 15899857]; ATF7 (BIND/BioGRID) [PMID 7769693]; ATF7IP (IntAct/BioGRID) [PMID 35140242]; ATXN2L (BioGRID) [PMID 24981860].
YY1 interacts with AURKA (BioGRID) [PMID 28218735]; BAG2 (BioGRID) [PMID 33961781]; BAP1 (IntAct/BioGRID) [PMID 20805357, 35140242]; BAX (IntAct/BioGRID) [PMID 26496610]; BCCIP (BioGRID) [PMID 29932276, 31035388]; BCL6 (IntAct/BioGRID) [PMID 16147992]; BMI1 (IntAct/BioGRID) [PMID 24457600, 34316702]; BPTF (IntAct/BioGRID) [PMID 35140242]; BRCA1 (HPRD) [PMID 11777930]; BRD1 (BioGRID) [PMID 31753913]; BRD2 (BioGRID) [PMID 31753913]; BRD4 (BioGRID) [PMID 32416067]; BRD7 (IntAct/BioGRID) [PMID 35140242]; BRD8 (IntAct/BioGRID) [PMID 35140242]; BRMS1L (IntAct/BioGRID) [PMID 35140242]; C17orf49 (IntAct/BioGRID) [PMID 35140242]; C1orf35 (BioGRID) [PMID 24981860]; C7orf50 (IntAct/BioGRID) [PMID 35140242]; CABIN1 (IntAct/BioGRID) [PMID 35140242]; CAND1 (BioGRID) [PMID 33080340]; CAPZB (BioGRID) [PMID 35271311]; CBX1 (IntAct/BioGRID) [PMID 35140242]; CBX3 (BioGRID) [PMID 34079125]; CBX4 (BioGRID) [PMID 24981860]; CBX5 (IntAct) [PMID 32814053].
YY1 interacts with CCNT1 (IntAct/BioGRID) [PMID 24981860]; CCNT2 (BioGRID) [PMID 24981860]; CDCA2 (IntAct/BioGRID) [PMID 35140242]; CDK9 (BioGRID) [PMID 24981860]; CDKN2A (BIND/BioGRID) [PMID 15210108]; CENPA (BioGRID) [PMID 34079125]; CEP164 (IntAct/BioGRID) [PMID 26638075]; CEP63 (IntAct) [PMID 35709258]; CEP76 (IntAct/BioGRID) [PMID 32296183]; CHD3 (IntAct/BioGRID) [PMID 35140242]; CHD7 (IntAct/BioGRID) [PMID 35140242]; CHD8 (IntAct/BioGRID) [PMID 35140242, 35271311]; CIC (BioGRID) [PMID 29844126]; COIL (BioGRID) [PMID 34079125]; CPSF1 (BioGRID) [PMID 24981860]; CPSF6 (BioGRID) [PMID 24981860]; CPSF7 (BioGRID) [PMID 24981860]; CREB1 (BIND/BioGRID) [PMID 7769693]; CREBBP (BioGRID) [PMID 16878156]; CRKL (IntAct/BioGRID) [PMID 21988832]; CSNK1D (BioGRID) [PMID 24981860]; CTCF (BioGRID) [PMID 17218270]; CTTN (BioGRID) [PMID 24981860]; CUL3 (BioGRID) [PMID 35563538]; CXXC1 (IntAct/BioGRID) [PMID 35140242].
YY1 interacts with CYSRT1 (IntAct/BioGRID) [PMID 32296183]; DCAF13 (BioGRID) [PMID 24981860]; DDX3X (BioGRID) [PMID 22210892]; DDX42 (BioGRID) [PMID 24981860]; DDX5 (IntAct/BioGRID) [PMID 22210892, 23531880]; DDX56 (BioGRID) [PMID 24981860]; DDX6 (BioGRID) [PMID 24981860]; DIDO1 (IntAct/BioGRID) [PMID 35140242]; DMAP1 (IntAct/BioGRID) [PMID 35140242]; DMWD (IntAct) [PMID 32814053]; DNAJB4 (BIND) [PMID 15782117]; DNMT3L (BioGRID) [PMID 24952347]; DOT1L (BioGRID) [PMID 35850772]; DYNLL2 (IntAct/BioGRID) [PMID 35140242]; E2F2 (HPRD) [PMID 12411495]; E2F3 (HPRD) [PMID 12411495]; EED (BIND/BioGRID/HPRD) [PMID 11158321, 14610174]; EFTUD2 (BioGRID) [PMID 28515276]; EGLN3 (BioGRID) [PMID 26972000]; EHMT1 (IntAct/BioGRID) [PMID 35140242]; EHMT2 (IntAct/BioGRID) [PMID 35140242]; EIF5A (BioGRID) [PMID 24981860]; ELAVL1 (BioGRID) [PMID 19322201]; ELF1 (IntAct/BioGRID) [PMID 35140242]; ELF2 (IntAct/BioGRID) [PMID 35140242].
YY1 interacts with ELF4 (IntAct/BioGRID) [PMID 35140242]; ELK3 (IntAct/BioGRID) [PMID 35140242]; EMSY (IntAct/BioGRID) [PMID 35140242]; EP300 (DIP/BioGRID/HPRD) [PMID 7758944, 9199306, 11486036, 17510411, 18542060, 19279113 and 1 more]; EP400 (IntAct/BioGRID) [PMID 35140242]; ESM1 (IntAct/BioGRID) [PMID 32296183]; EZH1 (BioGRID) [PMID 33961781]; EZH2 (BIND/BioGRID) [PMID 11158321, 14610174, 15520282]; F9 (IntAct/BioGRID) [PMID 28514442, 33961781]; FAM76A (BioGRID) [PMID 24981860]; FAM76B (BioGRID) [PMID 24981860]; FAM98A (BioGRID) [PMID 24981860]; FAS (BioGRID) [PMID 34917906]; FBXW7 (BioGRID) [PMID 33658012]; FEV (IntAct/BioGRID) [PMID 35140242]; FGR (IntAct) [PMID 9016636]; FHL2 (IntAct/BioGRID) [PMID 32296183]; FIP1L1 (BioGRID) [PMID 24981860]; FKBP1A (BioGRID/HPRD) [PMID 7541038]; FKBP3 (BioGRID/HPRD) [PMID 11532945]; FOS (DIP) [PMID 22308434]; FOSB (DIP) [PMID 22308434]; FOSL2 (DIP) [PMID 22308434]; FOXB1 (IntAct/BioGRID) [PMID 25609649]; FOXJ2 (IntAct/BioGRID) [PMID 25609649].
YY1 interacts with FOXL1 (IntAct/BioGRID) [PMID 25609649]; FOXN1 (IntAct/BioGRID) [PMID 25609649]; GABPA (BioGRID) [PMID 11953439]; GABPB1 (BioGRID) [PMID 11953439]; GATAD1 (IntAct/BioGRID) [PMID 35140242]; GFER (BioGRID) [PMID 33110216]; GMCL1 (IntAct/BioGRID) [PMID 32296183]; GPR37 (IntAct) [PMID 32814053]; GRN (IntAct/BioGRID) [PMID 21988832, 32814053]; GTF2B (DIP) [PMID 7824954]; GTF2I (IntAct/BioGRID/HPRD) [PMID 11287625, 24981860]; GTF3C1 (IntAct/BioGRID) [PMID 35140242]; GTF3C2 (IntAct/BioGRID) [PMID 35140242]; GTF3C3 (IntAct/BioGRID) [PMID 35140242]; H2BC12L (IntAct/BioGRID) [PMID 30021884]; H2BC14 (IntAct/BioGRID) [PMID 30021884]; H2BC18 (IntAct/BioGRID) [PMID 30021884]; H2BC9 (IntAct/BioGRID) [PMID 30021884]; H3-3A (BioGRID) [PMID 36089195]; H3-3B (BioGRID) [PMID 36089195]; H3-4 (IntAct/BioGRID) [PMID 30021884]; H3C1 (IntAct/BioGRID) [PMID 29568061, 36089195]; H3C10 (IntAct/BioGRID) [PMID 29568061, 36089195]; H3C11 (IntAct/BioGRID) [PMID 29568061, 36089195]; H3C12 (IntAct/BioGRID) [PMID 29568061, 36089195].
YY1 interacts with H3C2 (IntAct/BioGRID) [PMID 29568061, 36089195]; H3C3 (IntAct/BioGRID) [PMID 29568061, 36089195]; H3C4 (IntAct/BioGRID) [PMID 29568061, 36089195]; H3C6 (IntAct/BioGRID) [PMID 29568061, 36089195]; H3C7 (IntAct/BioGRID) [PMID 29568061, 36089195]; H3C8 (IntAct/BioGRID) [PMID 29568061, 36089195]; H4C1 (IntAct/BioGRID) [PMID 30021884, 30804502]; H4C11 (IntAct/BioGRID) [PMID 30021884, 30804502]; H4C12 (IntAct/BioGRID) [PMID 30021884, 30804502]; H4C13 (IntAct/BioGRID) [PMID 30021884, 30804502]; H4C14 (IntAct/BioGRID) [PMID 30021884, 30804502]; H4C15 (IntAct/BioGRID) [PMID 30021884, 30804502]; H4C16 (IntAct/BioGRID) [PMID 30021884, 30804502]; H4C2 (IntAct/BioGRID) [PMID 30021884, 30804502]; H4C3 (IntAct/BioGRID) [PMID 30021884, 30804502]; H4C4 (IntAct/BioGRID) [PMID 30021884, 30804502]; H4C5 (IntAct/BioGRID) [PMID 30021884, 30804502]; H4C6 (IntAct/BioGRID) [PMID 30021884, 30804502]; H4C8 (IntAct/BioGRID) [PMID 30021884, 30804502]; H4C9 (IntAct/BioGRID) [PMID 30021884, 30804502]; HCFC1 (IntAct/BioGRID) [PMID 20805357, 35140242]; HCFC2 (IntAct/BioGRID) [PMID 35140242]; HDAC1 (BioGRID) [PMID 9346952, 11940654, 17827154, 18634613]; HDAC2 (BIND/BioGRID/HPRD) [PMID 8917507, 9016636, 9346952, 11486036, 17827154, 19139378 and 1 more]; HDAC3 (BioGRID/HPRD) [PMID 9346952, 11486036, 17925399, 18542060, 18558095, 18940814 and 1 more].
YY1 interacts with HDAC4 (BioGRID) [PMID 16922677, 18558095, 19013255]; HDAC5 (BioGRID) [PMID 16822951, 18632988]; HEXIM1 (IntAct/BioGRID) [PMID 24981860]; HIVEP1 (IntAct/BioGRID) [PMID 35140242]; HMGB1 (IntAct/BioGRID) [PMID 31694235]; HMGCS1 (BioGRID) [PMID 19953087]; HMGXB4 (IntAct/BioGRID) [PMID 35140242]; HNF1B (IntAct/BioGRID) [PMID 35140242]; HNF4A (IntAct/BioGRID) [PMID 35140242]; HOXA11 (BioGRID) [PMID 16963455]; HSPA4 (BioGRID) [PMID 18026119]; HSPA5 (BioGRID) [PMID 17721549]; ID2 (IntAct/BioGRID) [PMID 28514442, 33961781]; IFI27L1 (BioGRID) [PMID 33961781]; IGFL3 (BioGRID) [PMID 33961781]; IL10 (IntAct/BioGRID) [PMID 32296183]; ILF3 (BioGRID) [PMID 12704081]; INO80 (IntAct/BioGRID) [PMID 17721549, 18026119, 21303910, 24981860, 27705803, 33961781 and 2 more]; INO80B (IntAct/BioGRID) [PMID 17721549, 27705803, 35140242]; INO80C (IntAct/BioGRID) [PMID 17721549, 27705803, 33961781, 35140242, 35271311, 35831314]; INO80D (IntAct/BioGRID) [PMID 17721549, 24981860, 27705803, 35140242]; INO80E (IntAct/BioGRID) [PMID 17721549, 18922472, 21303910, 24981860, 27705803, 27939641 and 2 more]; INTS12 (IntAct/BioGRID) [PMID 35140242]; ITCH (IntAct) [PMID 37219487]; ITFG1 (BioGRID) [PMID 25437307].
YY1 interacts with JUN (DIP) [PMID 22308434]; JUNB (DIP/BioGRID) [PMID 17510411, 22308434]; JUND (BioGRID) [PMID 17510411]; KANSL1 (IntAct/BioGRID) [PMID 35140242]; KANSL2 (IntAct/BioGRID) [PMID 35140242]; KANSL3 (IntAct/BioGRID) [PMID 35140242]; KAT14 (IntAct/BioGRID) [PMID 35140242]; KAT2A (IntAct/BioGRID) [PMID 35140242]; KAT2B (IntAct/BioGRID) [PMID 11486036, 35140242]; KAT5 (IntAct/BioGRID) [PMID 35140242]; KAT6A (BioGRID) [PMID 35140242]; KAT8 (IntAct/BioGRID) [PMID 35140242]; KDM1B (IntAct/BioGRID) [PMID 35140242]; KLF12 (IntAct/BioGRID) [PMID 35140242]; KLF16 (IntAct/BioGRID) [PMID 35140242]; KLF8 (IntAct/BioGRID) [PMID 35140242]; KLF9 (IntAct/BioGRID) [PMID 35140242]; KMT2A (IntAct/BioGRID) [PMID 35140242]; KMT2B (IntAct/BioGRID) [PMID 35140242]; KMT2E (BioGRID) [PMID 26678539]; KRTAP1-3 (IntAct/BioGRID) [PMID 32296183]; KRTAP1-5 (IntAct/BioGRID) [PMID 32296183]; KRTAP10-5 (IntAct/BioGRID) [PMID 32296183]; KRTAP10-8 (IntAct/BioGRID) [PMID 32296183]; KRTAP10-9 (IntAct/BioGRID) [PMID 32296183].
YY1 interacts with KRTAP12-2 (IntAct/BioGRID) [PMID 32296183]; KRTAP12-3 (IntAct/BioGRID) [PMID 32296183]; KRTAP17-1 (IntAct/BioGRID) [PMID 32296183]; KRTAP2-3 (BioGRID) [PMID 32296183]; KRTAP2-4 (IntAct/BioGRID) [PMID 32296183]; KRTAP4-2 (IntAct/BioGRID) [PMID 32296183]; KRTAP4-5 (IntAct/BioGRID) [PMID 32296183]; KRTAP5-6 (IntAct/BioGRID) [PMID 32296183]; KRTAP9-3 (IntAct/BioGRID) [PMID 32296183]; KRTAP9-8 (IntAct/BioGRID) [PMID 32296183]; L3MBTL2 (IntAct/BioGRID) [PMID 35140242]; L3MBTL3 (IntAct/BioGRID) [PMID 35140242]; LAMC2 (BioGRID) [PMID 16624538]; LHX2 (IntAct/BioGRID) [PMID 35140242]; LHX3 (IntAct/BioGRID) [PMID 32296183, 35140242]; LHX4 (IntAct/BioGRID) [PMID 32296183, 35140242]; LIN54 (IntAct/BioGRID) [PMID 35140242]; LIN9 (IntAct/BioGRID) [PMID 35140242]; LMNA (IntAct) [PMID 23531880]; LMNB1 (IntAct) [PMID 23531880]; LMNB2 (IntAct) [PMID 23531880]; LRIF1 (IntAct/BioGRID) [PMID 35140242]; LRPAP1 (BioGRID) [PMID 24981860]; LRRK2 (IntAct) [PMID 31046837]; LYAR (BioGRID) [PMID 24981860].
YY1 interacts with MAX (BIND/BioGRID) [PMID 12808131, 16878156]; MBD6 (IntAct/BioGRID) [PMID 35140242]; MBIP (IntAct/BioGRID) [PMID 35140242]; MCRS1 (IntAct/BioGRID) [PMID 17721549, 24981860, 27705803, 35140242]; MDC1 (IntAct/BioGRID) [PMID 29656893, 35140242]; MDFI (IntAct/BioGRID) [PMID 32296183]; MDM2 (BIND/IntAct/BioGRID) [PMID 15210108, 22659184]; MECOM (IntAct/DIP/BioGRID) [PMID 22308434, 23858473]; MECP2 (BioGRID) [PMID 20504995, 24981860]; MED20 (IntAct/BioGRID) [PMID 32296183]; MEN1 (BioGRID) [PMID 35850772]; MEPCE (BioGRID) [PMID 24981860]; METTL17 (BioGRID) [PMID 24981860]; MFAP1 (BioGRID) [PMID 24981860]; MGA (IntAct/BioGRID) [PMID 35140242]; MKI67 (IntAct/BioGRID) [PMID 26949251]; MORC2 (IntAct/BioGRID) [PMID 35140242]; MRPS17 (IntAct/BioGRID) [PMID 35140242]; MSANTD2 (IntAct/BioGRID) [PMID 35140242]; MSH6 (IntAct) [PMID 23531880]; MSL1 (IntAct/BioGRID) [PMID 35140242]; MSL2 (BioGRID) [PMID 35271311]; MTA2 (BioGRID) [PMID 12920132]; MTSS2 (BioGRID) [PMID 33961781]; MYB (IntAct/BioGRID) [PMID 35140242].
YY1 interacts with MYBBP1A (IntAct) [PMID 23531880]; MYC (BIND/DIP/BioGRID/HPRD) [PMID 8266081, 12808131]; MYCN (BioGRID) [PMID 35013218]; NCL (BioGRID) [PMID 22939629]; NEDD4 (BioGRID) [PMID 19953087]; NEDD4L (BioGRID) [PMID 19953087]; NFE2L2 (BioGRID) [PMID 20309604]; NFIA (IntAct/BioGRID) [PMID 35140242]; NFIB (IntAct) [PMID 35140242]; NFIC (IntAct/BioGRID) [PMID 35140242]; NFIX (IntAct/BioGRID) [PMID 35140242]; NFKB1 (BioGRID) [PMID 21988832, 35831314]; NFRKB (IntAct/BioGRID) [PMID 17721549, 24981860, 27705803, 35140242, 35271311]; NIPA2 (BioGRID) [PMID 33961781]; NOP56 (IntAct/BioGRID) [PMID 35140242]; NOTCH1 (BioGRID/HPRD) [PMID 12913000]; NPM1 (BioGRID) [PMID 16170350]; NR1H2 (IntAct/BioGRID) [PMID 21988832]; NR2C2 (BioGRID) [PMID 30463901]; NSRP1 (BioGRID) [PMID 24981860]; NUDT21 (BioGRID) [PMID 24981860]; NUFIP2 (BioGRID) [PMID 24981860]; NUMA1 (IntAct/BioGRID) [PMID 35140242]; OGT (IntAct/BioGRID) [PMID 35140242]; PARP1 (IntAct/BioGRID) [PMID 23531880, 34079125].
YY1 interacts with PAX6 (IntAct/BioGRID) [PMID 35140242]; PBRM1 (IntAct/BioGRID) [PMID 35140242]; PCGF2 (BioGRID) [PMID 16624538]; PCGF6 (IntAct/BioGRID) [PMID 35140242]; PHF12 (IntAct/BioGRID) [PMID 35140242]; PIK3CA (IntAct) [PMID 34591642]; PIP4K2A (BioGRID) [PMID 24981860]; PLEKHA4 (BioGRID) [PMID 31091453]; PLEKHF2 (IntAct/BioGRID) [PMID 32296183]; POGZ (IntAct/BioGRID) [PMID 35140242, 35271311]; POLR1G (BioGRID) [PMID 34079125]; POP1 (BioGRID) [PMID 24981860]; PPIA (BioGRID) [PMID 7541038]; PPIL4 (BioGRID) [PMID 24981860]; PPP1R10 (BioGRID) [PMID 24981860]; PPP1R3B (IntAct/BioGRID) [PMID 26186194, 28514442, 33961781]; PRC1 (BioGRID) [PMID 31586073]; PRKDC (IntAct/BioGRID) [PMID 18026119]; PRMT1 (BioGRID) [PMID 12704081, 15899857]; PRP4K (BioGRID) [PMID 24981860]; PRPF38A (BioGRID) [PMID 24981860]; PRPF40A (BioGRID) [PMID 24981860]; PSMD9 (BioGRID) [PMID 22440256]; PSPC1 (BioGRID) [PMID 24981860]; PWP1 (IntAct/BioGRID) [PMID 35140242].
YY1 interacts with RAD21 (IntAct/BioGRID) [PMID 35140242]; RAD23A (IntAct) [PMID 32814053]; RAF1 (IntAct/BioGRID) [PMID 21988832]; RARA (BioGRID) [PMID 16170350]; RB1 (BioGRID) [PMID 17287852]; RBBP5 (IntAct/BioGRID) [PMID 35140242]; RBM15B (BioGRID) [PMID 24981860]; RBM25 (BioGRID) [PMID 24981860]; RBM28 (IntAct/BioGRID) [PMID 35140242]; RCHY1 (BioGRID) [PMID 34091597]; RCL1 (BioGRID) [PMID 24981860]; RELA (BioGRID) [PMID 35831314]; RELB (BioGRID) [PMID 14707079]; RIF1 (IntAct/BioGRID) [PMID 35140242]; RING1 (BioGRID) [PMID 16624538, 35831314]; RNF144A (BioGRID) [PMID 35103856]; RNF2 (BioGRID) [PMID 16624538, 24457600]; RNF4 (BioGRID) [PMID 29180619]; RPL23A (BioGRID) [PMID 24981860]; RPL35A (BioGRID) [PMID 33961781]; RPS19 (BioGRID) [PMID 24981860]; RPSA (BioGRID) [PMID 24981860]; RRP1B (IntAct) [PMID 20926688]; RRP8 (BioGRID) [PMID 33961781]; RSL1D1 (IntAct) [PMID 23531880].
YY1 interacts with RUVBL1 (IntAct/BioGRID) [PMID 17721549, 18026119, 24990942, 27705803, 28514442, 33961781 and 2 more]; RUVBL2 (IntAct/BioGRID) [PMID 17721549, 18026119, 22210892, 24990942, 27705803, 28514442 and 4 more]; RYBP (BioGRID/HPRD) [PMID 10369680, 11953439]; SAP30 (BioGRID/HPRD) [PMID 12788099]; SART1 (BioGRID) [PMID 24981860]; SEM1 (BioGRID) [PMID 24515614]; SEMA4C (BioGRID) [PMID 33961781]; SERPINH1 (IntAct) [PMID 32814053]; SETD1A (IntAct/BioGRID) [PMID 35140242]; SF3A2 (IntAct/BioGRID) [PMID 32296183]; SF3B4 (BioGRID) [PMID 24981860]; SGF29 (IntAct/BioGRID) [PMID 35140242]; SINHCAF (IntAct/BioGRID) [PMID 35140242]; SKP2 (BioGRID) [PMID 22440256]; SLC39A7 (IntAct/BioGRID) [PMID 21988832]; SMAD1 (BioGRID) [PMID 12808092]; SMAD2 (IntAct/BioGRID) [PMID 12808092, 18729074]; SMAD3 (IntAct/BioGRID) [PMID 12808092, 18729074]; SMAD4 (BioGRID) [PMID 12808092]; SMARCA5 (IntAct/BioGRID) [PMID 35140242, 35831314]; SMARCAD1 (BioGRID) [PMID 21549307]; SMC1A (IntAct) [PMID 23531880]; SMC3 (IntAct/BioGRID) [PMID 30021884]; SMC4 (IntAct) [PMID 23531880]; SMCHD1 (IntAct/BioGRID) [PMID 35140242].
YY1 interacts with SMURF2 (BioGRID) [PMID 24803334, 34267179]; SNIP1 (BioGRID) [PMID 24981860]; SNRNP40 (BioGRID) [PMID 37689310]; SNU13 (BioGRID) [PMID 22939629]; SNW1 (IntAct) [PMID 20467437]; SOX2 (IntAct/BioGRID) [PMID 35140242]; SP1 (BIND/DIP/BioGRID/HPRD) [PMID 8327494, 9278494, 10224053, 17556661, 17990281, 21335086]; SP100 (IntAct/BioGRID) [PMID 24981860]; SP3 (BioGRID) [PMID 21335086]; SPANXN2 (BioGRID) [PMID 33961781]; SPRED1 (IntAct) [PMID 32814053]; SPRTN (BioGRID) [PMID 33567341]; SPRY1 (BioGRID) [PMID 21988832]; SRCAP (IntAct/BioGRID) [PMID 35140242]; SREBF1 (BioGRID/HPRD) [PMID 10224053]; SSBP1 (IntAct/BioGRID) [PMID 35140242]; SUZ12 (BioGRID) [PMID 24457600]; TACO1 (BioGRID) [PMID 24981860]; TADA2A (IntAct/BioGRID) [PMID 35140242]; TADA3 (IntAct/BioGRID) [PMID 35140242]; TAF1 (IntAct/BioGRID) [PMID 35140242]; TAF2 (IntAct/BioGRID) [PMID 24981860, 35140242]; TAF3 (IntAct/BioGRID) [PMID 35140242]; TAF4 (IntAct/BioGRID) [PMID 35140242]; TAF5 (IntAct/BioGRID) [PMID 35140242].
YY1 interacts with TAF6 (IntAct/BioGRID) [PMID 35140242]; TAF7 (DIP) [PMID 7824954]; TAF9 (IntAct/BioGRID) [PMID 35140242]; TAF9B (IntAct/BioGRID) [PMID 35140242]; TCF3 (BioGRID) [PMID 17721549]; TEAD1 (IntAct/BioGRID) [PMID 35140242]; TERF1 (BioGRID) [PMID 20811636]; TERF2 (BioGRID) [PMID 20811636]; TESK1 (IntAct/BioGRID) [PMID 21988832]; TFAP2A (BioGRID) [PMID 15870067]; TFCP2 (BioGRID) [PMID 10888618]; TFDP1 (IntAct/BioGRID) [PMID 35140242]; TFPT (IntAct/BioGRID) [PMID 17721549, 24981860, 27705803, 33961781, 35140242]; TGFBR2 (IntAct) [PMID 32814053]; THAP11 (IntAct/BioGRID) [PMID 35140242]; THOC7 (IntAct/BioGRID) [PMID 35140242]; TMEM150A (IntAct/BioGRID) [PMID 26186194, 28514442, 33961781]; TOP1 (BioGRID) [PMID 24981860]; TOP2A (IntAct) [PMID 23531880]; TOX4 (BioGRID) [PMID 24981860]; TP53 (BIND/IntAct/BioGRID) [PMID 15210108, 15295102, 18026119, 22440256, 25402006]; TP53BP1 (IntAct) [PMID 29656893]; TRIM24 (IntAct/BioGRID) [PMID 35140242]; TRIM25 (BioGRID) [PMID 29117863]; TRIM42 (IntAct/BioGRID) [PMID 32296183].
YY1 interacts with TRIM67 (BioGRID) [PMID 36215168]; TRIP12 (BioGRID) [PMID 33080340]; TRPV5 (IntAct/BioGRID) [PMID 26186194, 28514442, 33961781]; TRRAP (IntAct/BioGRID) [PMID 35140242]; TWIST1 (IntAct/BioGRID) [PMID 25402006]; UBB (BioGRID) [PMID 33080340]; UCHL5 (IntAct/BioGRID) [PMID 17721549, 18922472, 24981860, 26186194, 27705803, 28514442 and 4 more]; UHRF2 (IntAct/BioGRID) [PMID 21952639]; USP21 (BioGRID) [PMID 36285444]; USP7 (BioGRID) [PMID 36243803]; USP8 (BioGRID) [PMID 33080340]; VPS72 (IntAct/BioGRID) [PMID 35140242]; VWC2 (IntAct/BioGRID) [PMID 32296183]; WDHD1 (BioGRID) [PMID 22939629]; WDR5 (IntAct/BioGRID) [PMID 35140242]; WDR82 (BioGRID) [PMID 24981860]; WFS1 (IntAct) [PMID 32814053]; WIZ (IntAct/BioGRID) [PMID 35140242, 35271311]; XAGE1A (IntAct/BioGRID) [PMID 32296183]; XAGE1B (IntAct/BioGRID) [PMID 32296183]; XRCC5 (BioGRID) [PMID 15367688, 35831314]; XRCC6 (BioGRID) [PMID 15367688, 30585729, 35831314]; YAF2 (IntAct/BioGRID/HPRD) [PMID 9016636]; YEATS2 (IntAct/BioGRID) [PMID 35140242]; YEATS4 (IntAct/BioGRID) [PMID 35140242].
YY1 interacts with YY1AP1 (IntAct) [PMID 14744866, 27939641]; YY2 (IntAct/BioGRID) [PMID 35140242, 35271311]; ZBTB9 (IntAct/BioGRID) [PMID 35140242]; ZHX1 (IntAct/BioGRID) [PMID 35140242, 35271311]; ZHX2 (IntAct/BioGRID) [PMID 35140242]; ZHX3 (IntAct/BioGRID) [PMID 35140242]; ZMYM1 (IntAct/BioGRID) [PMID 35140242]; ZMYM2 (IntAct/BioGRID) [PMID 35140242]; ZMYM3 (IntAct/BioGRID) [PMID 35140242]; ZMYM4 (IntAct/BioGRID) [PMID 35140242]; ZMYND8 (IntAct/BioGRID) [PMID 35140242]; ZNF131 (IntAct/BioGRID) [PMID 35140242]; ZNF232 (IntAct/BioGRID) [PMID 20211142]; ZNF24 (BioGRID) [PMID 22939629]; ZNF330 (BioGRID) [PMID 34079125]; ZNF512 (IntAct/BioGRID) [PMID 35140242]; ZNF512B (IntAct/BioGRID) [PMID 35140242]; ZNF592 (IntAct/BioGRID) [PMID 35140242]; ZNF638 (BioGRID) [PMID 22939629]; ZNF644 (IntAct/BioGRID) [PMID 35140242, 35271311]; ZNF687 (IntAct/BioGRID) [PMID 35140242]; ZNF830 (BioGRID) [PMID 22939629]; ZNF85 (IntAct/BioGRID) [PMID 32296183]; ZNHIT1 (IntAct/BioGRID) [PMID 35140242]; ZRANB1 (BioGRID) [PMID 35944360].
YY1 interacts with ZRANB2 (HPRD) [PMID 11448987]; ZZZ3 (IntAct/BioGRID) [PMID 35140242].
YY1 is in a complex with ACTL6A (IntAct) [PMID 14681455, 20971067, 21303910, 23979016, 24792115, 25016522 and 4 more]; ACTR5 (IntAct) [PMID 14681455, 20971067, 21303910, 23979016, 24792115, 25016522 and 4 more]; ACTR8 (IntAct) [PMID 14681455, 20971067, 21303910, 23979016, 24792115, 25016522 and 4 more]; BMI1 (CORUM) [PMID 12167701]; CBX2 (CORUM) [PMID 12167701]; CBX4 (CORUM) [PMID 12167701]; CBX8 (CORUM) [PMID 12167701]; EED (CORUM) [PMID 11158321]; EZH2 (CORUM) [PMID 11158321]; HSPA1A (CORUM) [PMID 12167701]; INO80 (IntAct) [PMID 14681455, 20971067, 21303910, 23979016, 24792115, 25016522 and 4 more]; INO80B (IntAct) [PMID 14681455, 20971067, 21303910, 23979016, 24792115, 25016522 and 4 more]; INO80C (IntAct) [PMID 14681455, 20971067, 21303910, 23979016, 24792115, 25016522 and 4 more]; INO80D (IntAct) [PMID 14681455, 20971067, 21303910, 23979016, 24792115, 25016522 and 4 more]; INO80E (IntAct) [PMID 14681455, 20971067, 21303910, 23979016, 24792115, 25016522 and 4 more]; MCRS1 (IntAct) [PMID 14681455, 20971067, 21303910, 23979016, 24792115, 25016522 and 4 more]; MDM2 (CORUM) [PMID 15210108]; NFKB1 (CORUM) [PMID 14707079]; NFRKB (IntAct) [PMID 14681455, 20971067, 21303910, 23979016, 24792115, 25016522 and 4 more]; NOTCH1 (CORUM) [PMID 12913000]; PHC1 (CORUM) [PMID 12167701]; PHC2 (CORUM) [PMID 12167701]; PHC3 (CORUM) [PMID 12167701]; POU2F1 (CORUM) [PMID 14707079]; POU2F2 (CORUM) [PMID 14707079].
YY1 is in a complex with RBPJ (CORUM) [PMID 12913000]; RELA (CORUM) [PMID 14707079]; RELB (CORUM) [PMID 14707079]; RING1 (CORUM) [PMID 12167701]; RNF2 (CORUM) [PMID 12167701]; RUVBL1 (IntAct) [PMID 14681455, 20971067, 21303910, 23979016, 24792115, 25016522 and 4 more]; RUVBL2 (IntAct) [PMID 14681455, 20971067, 21303910, 23979016, 24792115, 25016522 and 4 more]; SCMH1 (CORUM) [PMID 12167701]; SMARCA5 (CORUM) [PMID 12167701]; TFPT (IntAct) [PMID 14681455, 20971067, 21303910, 23979016, 24792115, 25016522 and 4 more]; TP53 (CORUM) [PMID 15210108]; UCHL5 (IntAct) [PMID 14681455, 20971067, 21303910, 23979016, 24792115, 25016522 and 4 more]; XRCC5 (CORUM) [PMID 15367688]; XRCC6 (CORUM) [PMID 15367688].